Cercocebus galeritus: curated Gene Ontology annotations
Source: UniProt-GOA
Evidence codes: ISS sequence or structural similarity

external side of plasma membrane (cellular component, GO:0009897)
- CCR5 (C-C chemokine receptor type 5): located in, ISS

mitochondrial inner membrane (cellular component, GO:0005743)
- MT-CO2 (Cytochrome c oxidase subunit 2): located in, ISS

mitochondrion (cellular component, GO:0005739)
- MT-CO2: located in, ISS

plasma membrane (cellular component, GO:0005886)
- CCR5: located in, ISS

respiratory chain complex IV (cellular component, GO:0045277)
- MT-CO2: part of, ISS

C-C chemokine receptor activity (molecular function, GO:0016493)
- CCR5: enables, ISS

cytochrome-c oxidase activity (molecular function, GO:0004129)
- MT-CO2: enables, ISS; contributes to, ISS
